ICHAD syndrome
Caenorhabditis elegans, Alliance of Genome Resources disease annotations

An immune system disease characterized by onset of immunodysregulation, craniofacial anomalies, hearing impairment, athelia, and developmental delay soon after birth or in early infancy that has material basis in heterozygous gain-of-function mutation in the IKZF2 gene on chromosome 2q34. Affected individuals have recurrent, mainly respiratory, infections and may have autoimmune features.

Identifier: DOID:0070796
Synonyms: ICHAD; immunodysregulation, craniofacial anomalies, hearing impairment, athelia, and developmental delay
Parent terms: is a autosomal dominant disease; is a immune system disease; is a Amastia; is a Hearing Loss; is a Developmental Disabilities; is a Craniofacial Abnormalities
Evidence codes: IEA electronic annotation

Associated genes (1):
- ztf-16 (Zinc finger protein ztf-16): implicated via orthology, IEA based on IKZF2 (Hsa)
